Organism: Homo sapiens
Source: Enrichr library Rummagene signatures
Set type: gene sets mined from supplementary tables of open-access papers
Resource: https://rummagene.com/

Labelled up (86):
- ZC3H3 (zinc finger CCCH-type containing 3)
- STRN (striatin)
- CKB (creatine kinase B)
- PRDM12 (PR/SET domain 12)
- PI4KB (phosphatidylinositol 4-kinase beta)
- ARG2 (arginase 2)
- CLXN (calaxin)
- HLX (H2.0 like homeobox)
- HDAC5 (histone deacetylase 5)
- TNIP1 (TNFAIP3 interacting protein 1)
- TNF (tumor necrosis factor)
- BTG2 (BTG anti-proliferation factor 2)
- MYO1B (myosin IB)
- PGAP6 (post-GPI attachment to proteins 6)
- NFKBIB (NFKB inhibitor beta)
- PLEK (pleckstrin)
- OCEL1 (occludin/ELL domain containing 1)
- STXBP2 (syntaxin binding protein 2)
- DNPEP (aspartyl aminopeptidase)
- NFKB2 (nuclear factor kappa B subunit 2)
- PTPN6 (protein tyrosine phosphatase non-receptor type 6)
- ATOX1 (antioxidant 1 copper chaperone)
- NFKBIA (NFKB inhibitor alpha)
- SOCS3 (suppressor of cytokine signaling 3)
- RRP7A (ribosomal RNA processing 7 homolog A)
- PALM (paralemmin)
- JUNB (JunB proto-oncogene, AP-1 transcription factor subunit)
- NR4A1 (nuclear receptor subfamily 4 group A member 1)
- PLK3 (polo like kinase 3)
- SPACDR (sperm acrosome developmental regulator)
- APH1A (aph-1A gamma-secretase subunit)
- AGPAT2 (1-acylglycerol-3-phosphate O-acyltransferase 2)
- TRIM28 (tripartite motif containing 28)
- ZFP36 (ZFP36 zinc finger CCCH-type)
- PIM1 (Pim-1 proto-oncogene, serine/threonine kinase)
- LMBR1L (limb development membrane protein 1 like)
- SLC66A2 (solute carrier family 66 member 2)
- DND1 (DND microRNA-mediated repression inhibitor 1)
- FAM168A (family with sequence similarity 168 member A)
- CCPG1 (cell cycle progression 1)
- PSMC3IP (PSMC3 interacting protein)
- GJB1 (gap junction protein beta 1)
- THRA (thyroid hormone receptor alpha)
- NR1D1 (nuclear receptor subfamily 1 group D member 1)
- CTBP1 (C-terminal binding protein 1)
- RRP7BP (ribosomal RNA processing 7 homolog B, pseudogene)
- RHBDF2 (rhomboid 5 homolog 2)
- TRMT2B (tRNA methyltransferase 2B)
- SRD5A1 (steroid 5 alpha-reductase 1)
- NDST4 (N-deacetylase and N-sulfotransferase 4)
- S100A11 (S100 calcium binding protein A11)
- DKK1 (dickkopf Wnt signaling pathway inhibitor 1)
- CEBPA (CCAAT enhancer binding protein alpha)
- HK3 (hexokinase 3)
- TMED1 (transmembrane p24 trafficking protein 1)
- MAZ (MYC associated zinc finger protein)
- PEX26 (peroxisomal biogenesis factor 26)
- MMP14 (matrix metallopeptidase 14)
- PDE3A (phosphodiesterase 3A)
- IER2 (immediate early response 2)
- FAM89B (family with sequence similarity 89 member B)
- CA4 (carbonic anhydrase 4)
- SLC75A1 (solute carrier family 75 member 1)
- GNB2 (G protein subunit beta 2)
- CDC34 (cell division cycle 34, ubiquitin conjugating enzyme)
- NELFB (negative elongation factor complex member B)
- SLC39A2 (solute carrier family 39 member 2)
- UBTD1 (ubiquitin domain containing 1)
- MAP2K3 (mitogen-activated protein kinase kinase 3)
- ACTN1 (actinin alpha 1)
- PPP1R15A (protein phosphatase 1 regulatory subunit 15A)
- BHLHE40 (basic helix-loop-helix family member e40)
- TBCA (tubulin folding cofactor A)
- REM1 (RRAD and GEM like GTPase 1)
- CTSD (cathepsin D)
- KDM2A (lysine demethylase 2A)
- TFEB (transcription factor EB)
- GRK6 (G protein-coupled receptor kinase 6)
- PPIF (peptidylprolyl isomerase F)
- CLCN7 (Cl-/H+ antiporter 7)
- GMIP (GEM interacting protein)
- NDUFB1 (NADH:ubiquinone oxidoreductase subunit B1)
- MCOLN1 (mucolipin TRP cation channel 1)
- JUN (Jun proto-oncogene, AP-1 transcription factor subunit)
- FPGS (folylpolyglutamate synthase)
- ALDH3B1 (aldehyde dehydrogenase 3 family member B1)

Gene list: PMC7481435-Table 2.XLSX-The Uniformly Up-Regulated DEGs-Gene
Study: PMC7481435
